NMNAT1 (Homo sapiens): relations recorded in curated interaction databases

NMNAT1 interacts with ADARB1 (BioGRID) [PMID 33961781]; ANOS1 (BioGRID) [PMID 33961781]; APOBEC3C (BioGRID) [PMID 33961781]; APP (BioGRID) [PMID 21832049]; BANP (IntAct/BioGRID) [PMID 26871637, 32296183]; BMI1 (IntAct/BioGRID) [PMID 34316702]; CBX6 (BioGRID) [PMID 33961781]; CCDC140 (BioGRID) [PMID 33961781]; CCNC (IntAct/BioGRID) [PMID 25416956, 31515488]; CDC14B (BioGRID) [PMID 27432908]; CDC5L (BioGRID) [PMID 26186194, 29395067]; CDCA4 (IntAct/BioGRID) [PMID 28514442, 33961781]; CGAS (BioGRID) [PMID 30471916]; CTBP1 (IntAct) [PMID 31041561]; DDRGK1 (BioGRID) [PMID 32807901]; DDX21 (BioGRID) [PMID 33961781]; DGCR8 (IntAct/BioGRID) [PMID 28514442, 33961781]; EFNB1 (BioGRID) [PMID 33961781]; ESR2 (BioGRID) [PMID 29509190]; FGF13 (BioGRID) [PMID 33961781]; FGFBP1 (BioGRID) [PMID 33961781]; FLOT2 (IntAct/BioGRID) [PMID 21988832]; GLI4 (BioGRID) [PMID 33961781]; GORASP2 (IntAct/BioGRID) [PMID 32296183]; GPATCH4 (IntAct/BioGRID) [PMID 28514442, 33961781].
NMNAT1 interacts with H1-1 (IntAct/BioGRID) [PMID 26186194, 28514442, 33961781]; H1-3 (BioGRID) [PMID 33961781]; H1-4 (IntAct/BioGRID) [PMID 28514442, 33961781]; H1-5 (BioGRID) [PMID 33961781]; H1-8 (BioGRID) [PMID 33961781]; H2BC10 (BioGRID) [PMID 34079125]; H2BC21 (BioGRID) [PMID 35271311]; H2BC4 (BioGRID) [PMID 34079125]; H2BC6 (BioGRID) [PMID 34079125]; H2BC7 (BioGRID) [PMID 34079125]; H2BC8 (BioGRID) [PMID 34079125]; H3-3A (BioGRID) [PMID 36089195]; H3-3B (BioGRID) [PMID 36089195]; H3C1 (BioGRID) [PMID 36089195]; H3C10 (BioGRID) [PMID 36089195]; H3C11 (BioGRID) [PMID 36089195]; H3C12 (BioGRID) [PMID 36089195]; H3C2 (BioGRID) [PMID 36089195]; H3C3 (BioGRID) [PMID 36089195]; H3C4 (BioGRID) [PMID 36089195]; H3C6 (BioGRID) [PMID 36089195]; H3C7 (BioGRID) [PMID 36089195]; H3C8 (BioGRID) [PMID 36089195]; HDLBP (BioGRID) [PMID 36244648]; IFI16 (BioGRID) [PMID 25693804].
NMNAT1 interacts with ILF3 (BioGRID) [PMID 33961781]; KIF23 (BioGRID) [PMID 31586073]; KNOP1 (IntAct/BioGRID) [PMID 28514442, 33961781]; KPNA1 (IntAct/BioGRID) [PMID 32296183]; KPNA2 (IntAct/BioGRID) [PMID 25416956, 31515488, 32296183]; KPNA3 (IntAct/BioGRID) [PMID 32296183]; KPNA5 (IntAct/BioGRID) [PMID 32296183]; KPNA6 (IntAct/BioGRID) [PMID 32296183]; LACTB (BioGRID) [PMID 33961781]; LENEP (BioGRID) [PMID 33961781]; LNX1 (BioGRID) [PMID 29121065]; LYAR (BioGRID) [PMID 33961781]; MAGEB2 (BioGRID) [PMID 33961781]; MKI67 (IntAct/BioGRID) [PMID 26949251]; MSX1 (IntAct/BioGRID) [PMID 21988832]; MTMR10 (BioGRID) [PMID 27432908]; MYBBP1A (BioGRID) [PMID 33961781]; MYC (IntAct) [PMID 27107014]; NAT10 (BioGRID) [PMID 33961781]; NEIL1 (BioGRID) [PMID 33961781]; NEK3 (IntAct/BioGRID) [PMID 21988832]; NFATC2IP (IntAct/BioGRID) [PMID 32296183]; NHSL3 (BioGRID) [PMID 33961781]; NOP53 (IntAct/BioGRID) [PMID 28514442, 33961781]; NPM1 (IntAct/BioGRID) [PMID 26186194, 28514442, 33961781].
NMNAT1 interacts with NPM3 (BioGRID) [PMID 33961781]; NTRK2 (IntAct/BioGRID) [PMID 21988832]; NUPR1 (BioGRID) [PMID 32780723]; OBSL1 (BioGRID) [PMID 31343991]; PARP1 (IntAct/DIP) [PMID 17360427]; PCYT1A (IntAct/BioGRID) [PMID 26186194, 28514442, 33961781]; PICK1 (IntAct/BioGRID) [PMID 32296183]; PLEKHO1 (IntAct/BioGRID) [PMID 28514442, 33961781]; PNMA8A (BioGRID) [PMID 33961781]; POLR2D (IntAct/BioGRID) [PMID 24981860]; PPAN (IntAct/BioGRID) [PMID 28514442, 33961781]; PTPN2 (BioGRID) [PMID 27432908]; PTPN6 (BioGRID) [PMID 27432908]; PYHIN1 (BioGRID) [PMID 28077445]; RAF1 (BioGRID) [PMID 36244648]; RARA (BioGRID) [PMID 26186194, 28514442, 33961781]; RBM4B (IntAct/BioGRID) [PMID 26186194, 28514442, 33961781]; REXO4 (BioGRID) [PMID 33961781]; RNASE1 (IntAct/BioGRID) [PMID 28514442, 33961781]; RNF4 (IntAct/BioGRID) [PMID 32296183]; RPL11 (BioGRID) [PMID 33961781]; RPL13 (BioGRID) [PMID 33961781]; RPL22 (BioGRID) [PMID 33961781]; RPL23A (BioGRID) [PMID 33961781]; RPL23AP32 (BioGRID) [PMID 33961781].
NMNAT1 interacts with RPL3 (BioGRID) [PMID 33961781]; RPL30 (IntAct/BioGRID) [PMID 28514442, 33961781]; RPL35 (BioGRID) [PMID 33961781]; RPL36 (BioGRID) [PMID 33961781]; RPL4 (BioGRID) [PMID 33961781]; RPL7A (BioGRID) [PMID 33961781]; RPL8 (BioGRID) [PMID 33961781]; RPS3A (BioGRID) [PMID 33961781]; RPS6 (IntAct/BioGRID) [PMID 29568061, 33961781]; RRP8 (IntAct/BioGRID) [PMID 28514442, 33961781]; RSL1D1 (BioGRID) [PMID 33961781]; SAE1 (BioGRID) [PMID 35271311]; SART1 (BioGRID) [PMID 33961781]; SIK1 (IntAct/BioGRID) [PMID 21988832]; SIRT1 (IntAct/BioGRID) [PMID 19478080]; SNIP1 (BioGRID) [PMID 35945219]; SOX2 (BioGRID) [PMID 34732716]; SRPK3 (BioGRID) [PMID 33961781]; SRSF1 (BioGRID) [PMID 33961781]; SRSF6 (BioGRID) [PMID 33961781]; STAU1 (IntAct/BioGRID) [PMID 28514442, 33961781]; SURF6 (BioGRID) [PMID 33961781]; TDO2 (IntAct/BioGRID) [PMID 24722188, 32296183]; TRIM25 (BioGRID) [PMID 29117863]; UTP23 (BioGRID) [PMID 33961781].
NMNAT1 interacts with WDR46 (BioGRID) [PMID 28514442, 33961781]; WWP2 (BioGRID) [PMID 31048545]; ZBTB2 (BioGRID) [PMID 33301849]; ZBTB47 (BioGRID) [PMID 33961781]; ZC3H10 (BioGRID) [PMID 33961781]; ZC3H3 (IntAct/BioGRID) [PMID 26186194, 28514442, 33961781]; ZC3HAV1 (IntAct/BioGRID) [PMID 28514442, 33961781]; ZNF346 (BioGRID) [PMID 33961781]; ZNF467 (BioGRID) [PMID 33961781]; ZNF48 (BioGRID) [PMID 33961781]; ZNF512 (IntAct/BioGRID) [PMID 28514442, 33961781]; ZNF668 (BioGRID) [PMID 33961781].